Organism: Mus musculus
Source: RegNetwork

Targets (33):
- Pex5 (peroxisomal biogenesis factor 5)
- Pum2 (pumilio RNA-binding family member 2)
- Osbpl11 (oxysterol binding protein-like 11)
- Nova1 (NOVA alternative splicing regulator 1)
- Mex3c (mex3 RNA binding family member C)
- Ankra2 (ankyrin repeat family A member 2)
- Fgd1 (FYVE, RhoGEF and PH domain containing 1)
- Furin (furin, paired basic amino acid cleaving enzyme)
- Plcb1 (phospholipase C, beta 1)
- Irx5 (Iroquois homeobox 5)
- Usp38 (ubiquitin specific peptidase 38)
- Nol4 (nucleolar protein 4)
- Mon2 (MON2 homolog, regulator of endosome to Golgi trafficking)
- Lrrc63 (leucine rich repeat containing 63)
- Abat (4-aminobutyrate aminotransferase)
- Siah1a (siah E3 ubiquitin protein ligase 1A)
- Tspan3 (tetraspanin 3)
- Kdm5b (lysine demethylase 5B)
- Hoxa5 (homeobox A5)
- Tmem81 (transmembrane protein 81)
- Nfyb (nuclear transcription factor-Y beta)
- Tead1 (TEA domain family member 1)
- Klhl7 (kelch-like 7)
- Tnrc6b (trinucleotide repeat containing 6b)
- Dazap1 (DAZ associated protein 1)
- Rhot1 (ras homolog family member T1)
- BC032203
- Rasa1 (RAS p21 protein activator 1)
- Psmb2 (proteasome (prosome, macropain) subunit, beta type 2)
- Sos1 (SOS Ras/Rac guanine nucleotide exchange factor 1)
- Trps1 (transcriptional repressor GATA binding 1)
- Fbxl2 (F-box and leucine-rich repeat protein 2)
- Rnf115 (ring finger protein 115)

Regulator: mmu-miR-183-3p
